Echinococcus granulosus: curated Gene Ontology annotations
Source: UniProt-GOA
Evidence codes: ISS sequence or structural similarity

ATP hydrolysis activity (molecular function, GO:0016887)
- GRP78 (Endoplasmic reticulum chaperone BiP): enables, ISS
- ACTII (Actin-2): enables, ISS
- ACTI (Actin-1): enables, ISS
- ACTIII (Actin-3): enables, ISS

ferroxidase activity (molecular function, GO:0004322)
- O46119 (Ferritin heavy chain): enables, ISS

thioredoxin-dependent peroxiredoxin activity (molecular function, GO:0140824)
- TPX (Thioredoxin peroxidase): enables, ISS

cytoplasm (cellular component, GO:0005737)
- O46119: located in, ISS

endoplasmic reticulum lumen (cellular component, GO:0005788)
- GRP78: located in, ISS
